Transcription factor: HOXC5 (homeobox C5)
Species: Homo sapiens
Database: ChEA3 tissue library, osteoblast
Content: genes co-expressed with the factor in samples of this tissue

Co-expressed genes (299):
HOXC4, HOXC6, HOXC9, HOXC10, HOXA5, CCL28, ICAM2, SKAP2, HOXA3, HOXC8, HOXA6, HOXA4, HOXA2, HOXA7, ADAMTS16, HOXA9, FST, NRN1, RP11-568K15.1, SRGAP1, SLC27A1, OSBPL3, HOXA1, DOK1, F8,
CARS2, TBX15, RP11-834C11.12, HOXD8, ACSS3, SLC2A3, CCN5, ANKRD20A5P, DDO, SEMA3C, SH3TC1, POLM, KLHL3, LRP2BP, PPP1R3B, RPS20P22, KCNK15, SPEF2, HOXD3, ANKRD30B, LBP, FBXL2, ZBTB38, BARX1, RIPK3,
NRXN2, RASA2, RPL23AP30, EGFLAM, BAIAP2L1, ESR1, HERC4, PARP3, CD68, DUXAP9, ENOSF1, LHX9, MRPL49P2, SFRP4, NFASC, FGF7P1, MYPN, CFI, VIT, ROS1, CD4, RP11-496I2.5, AC009336.19, DUXAP8, SLC14A1,
LA16C-60H5.7, HK2, TBC1D2, SLC16A4, KDM4C, STK4, SH3BGR, DCLK2, ATF7IP2, TRAM2, MARVELD2, PPFIBP1, LINC01347, TCP11L1, RHBDL2, KCNS1, AC098614.2, GLB1L, CASP8, PTTG1IP, HLA-DPA1, UNC5C, ARSG, MROH1, PDK1,
ALPK1, CXADRP3, APOL1, PDE1A, CCN6, HMGN2P38, MAPK10, HNRNPA1P14, ABCA7, CCDC89, CENATAC, PPFIA4, ALKBH5, CABIN1, PPL, CFAP263, SREBF1, RPL7P49, PMS2CL, SPATA20, RAC2, ITGB8, CYP4F35P, KRTAP1-5, NBEAL1,
RERGL, TCTN2, HCG4, ERCC5, MSR1, ZNF365, SCN8A, ECM1, GTF2IP20, SLC6A6, VEGFC, MTND2P28, ADCY4, FEM1AP2, LLNLF-176F2.1, PAMR1, IFI30, GCNT1, GOLM1, CBLB, ATP5PDP4, ISLR2, HLA-DPB1, PLEKHH2, SNAPC1,
NECTIN4, CPED1, KCNJ15, AL354822.1, BNIP3L, IGFBP3, ARHGEF3, FBLN7, CCDC68, NAV3, ANKRD30BP1, AC108938.5, MYO18A, RELN, C2, NEK11, NRP1, AL589743.1, RP11-244H3.4, TRPV2, IRX3, HHIPL1, RP11-762B21.5, HTR7P1, CCDC74A,
PCDHGA12, ERV3-1, RHOT1P1, DPP4, SCAND2P, AC010240.2, CTSB, AKIRIN1P1, KCNC4, CHMP1B2P, SPAG17, COL10A1, SACK1H, TIAM2, POFUT4, VWA1, CFAP96, IFT172, ATG14, STXBP1, RSPH3, NEK10, TRPS1, RNASET2, ANKRD20A8P,
CTSZ, FGFR1, RUFY1, ZNF728, ARHGEF34P, PSD3, RPL23AP86, FDX1P1, C3orf18, MAGI2, SCN2A, TNFRSF19, KLHL2P1, ZC3H6, TMEM144, PFKL, GFRA1, SNX25, HGF, ZNF493, HOXD4, XYLT2, DYRK3, FRMPD4, APH1B,
ABCC11, RP11-482L11.1, BMP2K, C1GALT1, NRG1, TIMP3, GTF2IP13, RP11-1G11.2, MLH3, HPS3, BHLHE40, RP11-274J7.3, PIEZO1, DPYSL2, KCP, GARNL3, FAP, DLX3, MANBA, RPL36AP41, DEPP1, PPP1R3E, HOXA10, CTB-56J15.1, TSC1,
ZFYVE28, RP11-757O6.6, CUL7, ZSCAN18, PIAS2, AC016582.2, ABCA13, ANKMY1, ZNF292, NPIPB3, PMS2P3, RP11-32P22.1, PPP1R3G, MAPRE2, CD80, ZNF727, RP11-697H9.5, ZNF23, POLR1HASP, MTCYBP7, SLX4IP, SRPK3, RP11-146E13.5, PRR29, GSAP,
CHST11, AC005189.6, RP11-16E23.4, IBSP, GPR146, ELL2, SVIL, BRD3OS, FBXL20, ANKRD37, RAB36, KCNA7, ETV1, NPIPA7, ATP5PBP1, GBE1, ACTG1P14, SERPINE2, SPDYE16, RTKN2, BTBD9, ZNF841, AC145212.2, JADE1
